# female meiosis sister chromatid cohesion

Organism: Drosophila melanogaster
Source: Gene Ontology annotations
Aspect: biological process
Evidence codes: IDA direct assay; IMP mutant phenotype

The joining of the sister chromatids of a replicated chromosome along the entire length of the chromosome that occurs during meiosis in a female.

Genes annotated directly (2):
- BubR1 (Bub1-related kinase): involved in, IMP PMID:17702574
- ord (orientation disruptor): involved in, IDA PMID:12062057

Identifier: GO:0007066
Parent terms: is a meiotic sister chromatid cohesion
